# TG(18:3(6Z,9Z,12Z)/20:4(5Z,8Z,11Z,14Z)/22:2(13Z,16Z))

Organism: Homo sapiens
Source: Harmonizome dataset HMDB Metabolites of Enzymes
Set type: metabolite
Association: protein-metabolite associations by manual literature curation
Measurement: association by literature curation

Genes (34):
- APOA1 (apolipoprotein A1)
- APOA4 (apolipoprotein A4)
- APOA5 (apolipoprotein A5)
- APOB (apolipoprotein B)
- APOC3 (apolipoprotein C3)
- APOE (apolipoprotein E)
- CD36 (CD36 molecule (CD36 blood group))
- CEL (carboxyl ester lipase)
- CES1 (carboxylesterase 1)
- CETP (cholesteryl ester transfer protein)
- CPT1A (carnitine palmitoyltransferase 1A)
- CPT1B (carnitine palmitoyltransferase 1B)
- CPT2 (carnitine palmitoyltransferase 2)
- DGAT1 (diacylglycerol O-acyltransferase 1)
- DGAT2 (diacylglycerol O-acyltransferase 2)
- LIPA (lipase A, lysosomal acid type)
- LIPC (lipase C, hepatic type)
- LIPE (lipase E, hormone sensitive type)
- LIPF (lipase F, gastric type)
- LIPG (lipase G, endothelial type)
- LPL (lipoprotein lipase)
- MGLL (monoglyceride lipase)
- MOGAT1 (monoacylglycerol O-acyltransferase 1)
- MOGAT2 (monoacylglycerol O-acyltransferase 2)
- MOGAT3 (monoacylglycerol O-acyltransferase 3)
- MTTP (microsomal triglyceride transfer protein)
- P4HB (prolyl 4-hydroxylase subunit beta)
- PLB1 (phospholipase B1)
- PNLIP (pancreatic lipase)
- PNLIPRP1 (pancreatic lipase related protein 1)
- PNLIPRP2 (pancreatic lipase related protein 2 (gene/pseudogene))
- PNPLA3 (patatin like domain 3, 1-acylglycerol-3-phosphate O-acyltransferase)
- PNPLA4 (patatin like domain 4, phospholipase and triacylglycerol lipase)
- SLC27A1 (solute carrier family 27 member 1)

Link: http://www.hmdb.ca/metabolites/HMDB53115
